global genome nucleotide-excision repair
Aspergillus nidulans FGSC A4, Gene Ontology annotations

The nucleotide-excision repair process in which DNA lesions are removed from nontranscribed strands and from transcriptionally silent regions over the entire genome.

Identifier: GO:0070911
Synonyms: GG-NER; GGR; global genome NER; global genomic nucleotide-excision repair; global genomic repair
Parent terms: is a nucleotide-excision repair
Aspect: biological process
Evidence codes: IEA electronic annotation

Genes annotated directly (1):
- ANIA_04272 (DNA repair protein RAD16): involved in, IEA
